Organism: Homo sapiens
Source: ChEA3, Enrichr query co-occurrence library
Content: the 300 genes that most often appear with the factor in gene lists submitted for enrichment analysis

Co-occurring genes (299):
NCOA3, DDR2, EGR1, SERPINB8, PRNP, PXDN, PCDHB16, CDKN1A, DLEC1, BHLHE40, DPYSL2, HOOK2, NRP1, ACTA2, VIM, TXNIP, COL5A2, DDIT4, NFIA, LPAR1, JUN, THBS1, CCN2, IGFBP5, COL1A1,
HHAT, GASK1B, ZEB1, FOS, LRIG1, BTG2, COL3A1, DPYSL3, ZEB2, LHFPL6, AURKB, MLF2, COLEC11, PKN1, KCTD12, HOOK1, CAV1, TIMP3, COL1A2, CYP1B1, ABCA1, MYCBP2, TGFBR3, CTDSP2, EMP1,
SMIM29, DUSP12, RBMS3, FBN1, CCN1, DCN, LIFR, TINAGL1, ARID5B, TGFBI, CITED2, PDPK1, MEF2C, SEMA3C, ATF3, IFIT2, CXCL10, NIBAN1, SPARC, NDRG1, TIMP2, KLF6, SGK1, PIK3R1, PTP4A3,
PXMP2, UBASH3A, PDGFRA, FZD9, TSC22D3, SERPINE2, MAP1B, KLF9, CREBRF, GBP2, VSIG2, TNC, FAM114A1, POLR1G, SLC40A1, COL5A1, NUPR1, ARRDC3, SLIT2, PRSS23, SNAI2, PRKCSH, ENC1, ALCAM, HECA,
ADAMTS1, FN1, RND3, COL6A1, PTPRM, IGFBP4, ANTXR2, HTRA1, TNS1, NUCB2, MSRB3, FOSL2, ITPR1, FGFR1, NCAM1, PLK2, GSN, COL4A1, CELSR1, FHL2, ZMAT3, LGALS1, PPP1R3C, LOXL2, FLRT2,
CD44, MEIS2, DAB2, CDH11, AKAP12, PLAGL1, IGFBP3, ATXN1, ITM2C, CAVIN2, PDGFC, TGFBR2, FBXO32, CCDC80, FAT4, PLPP3, DUSP6, F2R, ATP2B4, SULF2, DCLK1, NFIB, STARD13, CADPS2, PSD3,
VCAN, MATN2, AHNAK, PTGS2, SERPINE1, RGL1, S1PR1, GADD45A, METAP2, ID2, EPAS1, FKBP14, LPL, RECK, MGLL, LGALSL, PRICKLE2, MGP, SERPINH1, ZBTB20, FSTL1, CHD6, MRTFA, MEIS1, EFEMP1,
IFIT3, GDF15, IRS1, PCDH18, EFNB2, COL12A1, NR4A2, TENT5A, PALLD, NR2F2, MMP2, RHOB, RGS2, CNTN1, TIMP1, NFIL3, CLMP, GEM, ANTXR1, SORBS2, AHR, ZCCHC24, RCAN2, MYOF, ANXA1,
SERTAD4, CYBRD1, ID3, EPS8, CXCL12, ANXA2, GPX3, NBEA, MBNL2, LOX, NCALD, IGFBP6, PGM2L1, TGFB1I1, PGF, BCL6, PDGFRB, VLDLR, P4HA2, LGALS3, NEXN, PLAT, SYT11, ADM, PROS1,
MYLK, JUNB, DHRS3, TUBA1A, P4HA1, OSER1, MYC, TGFB2, CHEK2, NFIX, PITRM1, LUM, WSB1, NID1, SAMD4A, RETREG1, DNPEP, NUAK1, IL6ST, CAMK2N1, RHOJ, VEGFA, PFN2, LPP, CDC42EP3,
AKT3, PKIA, IFI44, HOOK3, ZBTB16, PRKCA, GHR, RUNX1T1, SPARCL1, TMOD2, BICC1, TGM2, POSTN, GJA1, GNG2, MBNL1, EEIG2, CALD1, TGFB3, NTRK2, COL6A3, HSPB1, MTHFD2, ETS1, TAGLN,
SYNE1, EGFR, NEGR1, SAMD9L, CRYAB, BGN, SSBP2, PIGU, IGFBP7, HIVEP2, CRIM1, SOCS2, OXR1, PHLDB2, IER3, COLEC12, RGS4, CCNG2, ZFP36L1, ARL4C, SULF1, THBD, MAFB, FADS1

Transcription factor: ZNF25 (zinc finger protein 25)
